# protein deubiquitination (GO:0016579)

Organism: Homo sapiens
Source: miEAA, GO Annotations indirect mature

microRNAs (1175):
hsa-let-7a-2-3p, hsa-let-7a-5p, hsa-let-7b-5p, hsa-let-7c-3p, hsa-let-7c-5p, hsa-let-7d-5p, hsa-let-7e-5p, hsa-let-7f-2-3p, hsa-let-7f-5p, hsa-let-7g-3p, hsa-let-7g-5p, hsa-let-7i-3p, hsa-let-7i-5p, hsa-miR-1-3p, hsa-miR-1-5p, hsa-miR-100-5p, hsa-miR-101-3p, hsa-miR-101-5p, hsa-miR-103a-3p, hsa-miR-105-5p, hsa-miR-106a-5p, hsa-miR-106b-5p, hsa-miR-107, hsa-miR-10a-5p, hsa-miR-10b-5p,
hsa-miR-1179, hsa-miR-1180-3p, hsa-miR-1182, hsa-miR-1185-1-3p, hsa-miR-1185-2-3p, hsa-miR-1193, hsa-miR-1197, hsa-miR-1199-5p, hsa-miR-1200, hsa-miR-1205, hsa-miR-1207-3p, hsa-miR-1207-5p, hsa-miR-122-5p, hsa-miR-1226-3p, hsa-miR-1227-3p, hsa-miR-1227-5p, hsa-miR-1229-3p, hsa-miR-122b-5p, hsa-miR-1236-3p, hsa-miR-1236-5p, hsa-miR-1237-3p, hsa-miR-1238-3p, hsa-miR-124-3p, hsa-miR-124-5p, hsa-miR-1245b-5p,
hsa-miR-1246, hsa-miR-1247-3p, hsa-miR-1248, hsa-miR-1250-3p, hsa-miR-1252-5p, hsa-miR-1255b-2-3p, hsa-miR-1256, hsa-miR-125a-5p, hsa-miR-125b-2-3p, hsa-miR-125b-5p, hsa-miR-126-5p, hsa-miR-1260b, hsa-miR-1262, hsa-miR-1264, hsa-miR-127-3p, hsa-miR-127-5p, hsa-miR-1271-3p, hsa-miR-1271-5p, hsa-miR-1273h-3p, hsa-miR-1273h-5p, hsa-miR-1276, hsa-miR-1277-5p, hsa-miR-128-1-5p, hsa-miR-128-2-5p, hsa-miR-128-3p,
hsa-miR-1283, hsa-miR-1285-3p, hsa-miR-1286, hsa-miR-1288-5p, hsa-miR-129-5p, hsa-miR-1290, hsa-miR-1292-3p, hsa-miR-1294, hsa-miR-1295b-3p, hsa-miR-1295b-5p, hsa-miR-1297, hsa-miR-1298-3p, hsa-miR-1299, hsa-miR-1301-3p, hsa-miR-1303, hsa-miR-1304-3p, hsa-miR-1305, hsa-miR-1307-3p, hsa-miR-130a-3p, hsa-miR-130a-5p, hsa-miR-130b-3p, hsa-miR-130b-5p, hsa-miR-132-3p, hsa-miR-1321, hsa-miR-1322,
hsa-miR-1323, hsa-miR-1324, hsa-miR-134-5p, hsa-miR-1343-3p, hsa-miR-136-3p, hsa-miR-136-5p, hsa-miR-137-3p, hsa-miR-139-3p, hsa-miR-139-5p, hsa-miR-140-3p, hsa-miR-140-5p, hsa-miR-141-3p, hsa-miR-141-5p, hsa-miR-142-3p, hsa-miR-142-5p, hsa-miR-143-3p, hsa-miR-144-3p, hsa-miR-1468-3p, hsa-miR-146a-5p, hsa-miR-146b-5p, hsa-miR-148a-3p, hsa-miR-148b-3p, hsa-miR-149-3p, hsa-miR-149-5p, hsa-miR-150-5p,
hsa-miR-151a-3p, hsa-miR-152-3p, hsa-miR-152-5p, hsa-miR-153-3p, hsa-miR-153-5p, hsa-miR-154-5p, hsa-miR-155-3p, hsa-miR-155-5p, hsa-miR-15a-3p, hsa-miR-15a-5p, hsa-miR-15b-5p, hsa-miR-16-1-3p, hsa-miR-16-2-3p, hsa-miR-16-5p, hsa-miR-17-5p, hsa-miR-181a-2-3p, hsa-miR-181a-5p, hsa-miR-181b-2-3p, hsa-miR-181b-3p, hsa-miR-181b-5p, hsa-miR-182-3p, hsa-miR-182-5p, hsa-miR-1827, hsa-miR-183-5p, hsa-miR-185-3p,
hsa-miR-186-3p, hsa-miR-186-5p, hsa-miR-187-5p, hsa-miR-188-3p, hsa-miR-18a-3p, hsa-miR-18a-5p, hsa-miR-1909-3p, hsa-miR-190a-3p, hsa-miR-190a-5p, hsa-miR-190b-5p, hsa-miR-191-5p, hsa-miR-1910-3p, hsa-miR-1910-5p, hsa-miR-1912-3p, hsa-miR-1913, hsa-miR-192-3p, hsa-miR-192-5p, hsa-miR-193b-3p, hsa-miR-193b-5p, hsa-miR-194-5p, hsa-miR-195-3p, hsa-miR-195-5p, hsa-miR-196a-5p, hsa-miR-196b-5p, hsa-miR-197-3p,
hsa-miR-1976, hsa-miR-19a-3p, hsa-miR-19a-5p, hsa-miR-19b-3p, hsa-miR-200a-3p, hsa-miR-200b-3p, hsa-miR-200c-3p, hsa-miR-200c-5p, hsa-miR-202-3p, hsa-miR-203b-5p, hsa-miR-204-5p, hsa-miR-205-5p, hsa-miR-2053, hsa-miR-206, hsa-miR-208a-5p, hsa-miR-208b-5p, hsa-miR-20a-3p, hsa-miR-20a-5p, hsa-miR-20b-5p, hsa-miR-21-5p, hsa-miR-210-5p, hsa-miR-211-3p, hsa-miR-2110, hsa-miR-2115-3p, hsa-miR-2115-5p,
hsa-miR-2116-3p, hsa-miR-2116-5p, hsa-miR-2117, hsa-miR-212-3p, hsa-miR-212-5p, hsa-miR-214-5p, hsa-miR-215-3p, hsa-miR-215-5p, hsa-miR-216a-3p, hsa-miR-216a-5p, hsa-miR-218-2-3p, hsa-miR-218-5p, hsa-miR-219a-1-3p, hsa-miR-219a-2-3p, hsa-miR-219b-3p, hsa-miR-22-5p, hsa-miR-221-3p, hsa-miR-221-5p, hsa-miR-222-3p, hsa-miR-223-5p, hsa-miR-2278, hsa-miR-2392, hsa-miR-23a-3p, hsa-miR-23a-5p, hsa-miR-23b-3p,
hsa-miR-23b-5p, hsa-miR-23c, hsa-miR-24-3p, hsa-miR-25-3p, hsa-miR-25-5p, hsa-miR-2681-5p, hsa-miR-2682-3p, hsa-miR-26a-1-3p, hsa-miR-26a-2-3p, hsa-miR-26a-5p, hsa-miR-26b-5p, hsa-miR-27a-3p, hsa-miR-27b-3p, hsa-miR-28-5p, hsa-miR-2861, hsa-miR-297, hsa-miR-298, hsa-miR-29a-3p, hsa-miR-29b-3p, hsa-miR-29c-3p, hsa-miR-29c-5p, hsa-miR-301a-3p, hsa-miR-301a-5p, hsa-miR-301b-3p, hsa-miR-301b-5p,
hsa-miR-302a-3p, hsa-miR-302b-3p, hsa-miR-302b-5p, hsa-miR-302c-3p, hsa-miR-302c-5p, hsa-miR-302d-3p, hsa-miR-302d-5p, hsa-miR-302e, hsa-miR-3064-3p, hsa-miR-3065-5p, hsa-miR-30a-5p, hsa-miR-30b-3p, hsa-miR-30b-5p, hsa-miR-30c-1-3p, hsa-miR-30c-2-3p, hsa-miR-30c-5p, hsa-miR-30d-5p, hsa-miR-30e-5p, hsa-miR-31-5p, hsa-miR-3116, hsa-miR-3118, hsa-miR-3119, hsa-miR-3120-3p, hsa-miR-3121-5p, hsa-miR-3122,
hsa-miR-3123, hsa-miR-3124-3p, hsa-miR-3125, hsa-miR-3126-3p, hsa-miR-3127-3p, hsa-miR-3130-5p, hsa-miR-3134, hsa-miR-3136-5p, hsa-miR-3139, hsa-miR-3140-5p, hsa-miR-3142, hsa-miR-3144-3p, hsa-miR-3145-3p, hsa-miR-3147, hsa-miR-3148, hsa-miR-3149, hsa-miR-3151-3p, hsa-miR-3154, hsa-miR-3156-3p, hsa-miR-3156-5p, hsa-miR-3157-5p, hsa-miR-3160-3p, hsa-miR-3160-5p, hsa-miR-3161, hsa-miR-3163,
hsa-miR-3164, hsa-miR-3167, hsa-miR-3170, hsa-miR-3174, hsa-miR-3176, hsa-miR-3179, hsa-miR-3180-5p, hsa-miR-3184-3p, hsa-miR-3185, hsa-miR-3186-5p, hsa-miR-3187-3p, hsa-miR-3187-5p, hsa-miR-3190-3p, hsa-miR-3190-5p, hsa-miR-3192-5p, hsa-miR-3194-5p, hsa-miR-32-3p, hsa-miR-32-5p, hsa-miR-3202, hsa-miR-320a-3p, hsa-miR-320b, hsa-miR-320c, hsa-miR-320d, hsa-miR-324-3p, hsa-miR-324-5p,
hsa-miR-328-3p, hsa-miR-328-5p, hsa-miR-329-3p, hsa-miR-329-5p, hsa-miR-330-3p, hsa-miR-331-3p, hsa-miR-335-3p, hsa-miR-335-5p, hsa-miR-338-5p, hsa-miR-339-5p, hsa-miR-33a-3p, hsa-miR-340-5p, hsa-miR-342-3p, hsa-miR-342-5p, hsa-miR-346, hsa-miR-34a-5p, hsa-miR-34b-3p, hsa-miR-3606-3p, hsa-miR-3606-5p, hsa-miR-3609, hsa-miR-361-5p, hsa-miR-3612, hsa-miR-3614-3p, hsa-miR-3614-5p, hsa-miR-3616-5p,
hsa-miR-3617-5p, hsa-miR-362-3p, hsa-miR-362-5p, hsa-miR-3622a-3p, hsa-miR-3622b-3p, hsa-miR-363-3p, hsa-miR-3646, hsa-miR-3658, hsa-miR-365a-3p, hsa-miR-3662, hsa-miR-3663-5p, hsa-miR-3664-5p, hsa-miR-3665, hsa-miR-3666, hsa-miR-3667-3p, hsa-miR-367-3p, hsa-miR-3671, hsa-miR-3672, hsa-miR-3675-3p, hsa-miR-3675-5p, hsa-miR-3678-3p, hsa-miR-3679-3p, hsa-miR-3680-5p, hsa-miR-3681-3p, hsa-miR-3681-5p,
hsa-miR-3685, hsa-miR-3686, hsa-miR-3688-3p, hsa-miR-3689a-3p, hsa-miR-3689b-3p, hsa-miR-3689c, hsa-miR-3689d, hsa-miR-369-3p, hsa-miR-3691-3p, hsa-miR-3692-5p, hsa-miR-370-3p, hsa-miR-3714, hsa-miR-371a-5p, hsa-miR-371b-5p, hsa-miR-372-3p, hsa-miR-372-5p, hsa-miR-373-3p, hsa-miR-373-5p, hsa-miR-374a-5p, hsa-miR-374b-3p, hsa-miR-374b-5p, hsa-miR-374c-5p, hsa-miR-375-3p, hsa-miR-376a-2-5p, hsa-miR-376a-5p,
hsa-miR-377-3p, hsa-miR-377-5p, hsa-miR-378a-5p, hsa-miR-378g, hsa-miR-378j, hsa-miR-379-3p, hsa-miR-382-5p, hsa-miR-383-3p, hsa-miR-383-5p, hsa-miR-384, hsa-miR-3910, hsa-miR-3913-5p, hsa-miR-3916, hsa-miR-3919, hsa-miR-3920, hsa-miR-3922-3p, hsa-miR-3922-5p, hsa-miR-3925-5p, hsa-miR-3926, hsa-miR-3927-3p, hsa-miR-3928-5p, hsa-miR-3929, hsa-miR-3940-5p, hsa-miR-3941, hsa-miR-3943,
hsa-miR-3973, hsa-miR-3974, hsa-miR-3978, hsa-miR-409-3p, hsa-miR-410-3p, hsa-miR-411-3p, hsa-miR-411-5p, hsa-miR-412-3p, hsa-miR-423-5p, hsa-miR-424-5p, hsa-miR-4252, hsa-miR-4255, hsa-miR-4256, hsa-miR-4260, hsa-miR-4263, hsa-miR-4264, hsa-miR-4269, hsa-miR-4270, hsa-miR-4271, hsa-miR-4272, hsa-miR-4273, hsa-miR-4275, hsa-miR-4279, hsa-miR-4280, hsa-miR-4282,
hsa-miR-4283, hsa-miR-4284, hsa-miR-429, hsa-miR-4293, hsa-miR-4294, hsa-miR-4295, hsa-miR-4297, hsa-miR-4301, hsa-miR-4303, hsa-miR-4310, hsa-miR-4311, hsa-miR-4312, hsa-miR-4313, hsa-miR-4316, hsa-miR-4318, hsa-miR-4319, hsa-miR-432-5p, hsa-miR-4327, hsa-miR-4420, hsa-miR-4421, hsa-miR-4422, hsa-miR-4424, hsa-miR-4425, hsa-miR-4429, hsa-miR-4433a-3p,
hsa-miR-4433b-3p, hsa-miR-4434, hsa-miR-4435, hsa-miR-4436b-5p, hsa-miR-4437, hsa-miR-4438, hsa-miR-4439, hsa-miR-4441, hsa-miR-4442, hsa-miR-4443, hsa-miR-4446-5p, hsa-miR-4447, hsa-miR-4451, hsa-miR-4455, hsa-miR-4457, hsa-miR-4458, hsa-miR-4460, hsa-miR-4465, hsa-miR-4466, hsa-miR-4468, hsa-miR-4472, hsa-miR-4475, hsa-miR-4476, hsa-miR-4478, hsa-miR-4482-3p,
hsa-miR-4482-5p, hsa-miR-4487, hsa-miR-4489, hsa-miR-4493, hsa-miR-4499, hsa-miR-449c-3p, hsa-miR-4500, hsa-miR-4501, hsa-miR-4503, hsa-miR-450a-1-3p, hsa-miR-450a-2-3p, hsa-miR-4510, hsa-miR-4514, hsa-miR-4516, hsa-miR-4517, hsa-miR-451b, hsa-miR-4524a-3p, hsa-miR-4524a-5p, hsa-miR-4524b-3p, hsa-miR-4524b-5p, hsa-miR-4528, hsa-miR-4531, hsa-miR-4533, hsa-miR-4534, hsa-miR-4536-3p,
hsa-miR-4537, hsa-miR-4539, hsa-miR-454-3p, hsa-miR-454-5p, hsa-miR-4540, hsa-miR-455-3p, hsa-miR-4633-3p, hsa-miR-4633-5p, hsa-miR-4635, hsa-miR-4638-5p, hsa-miR-4639-5p, hsa-miR-4642, hsa-miR-4643, hsa-miR-4649-3p, hsa-miR-4650-3p, hsa-miR-4650-5p, hsa-miR-4651, hsa-miR-4652-3p, hsa-miR-4652-5p, hsa-miR-4659a-3p, hsa-miR-4659b-3p, hsa-miR-466, hsa-miR-4663, hsa-miR-4666a-5p, hsa-miR-4667-3p,
hsa-miR-4667-5p, hsa-miR-4668-3p, hsa-miR-4668-5p, hsa-miR-4670-3p, hsa-miR-4671-3p, hsa-miR-4674, hsa-miR-4676-5p, hsa-miR-4677-5p, hsa-miR-4680-3p, hsa-miR-4682, hsa-miR-4684-5p, hsa-miR-4691-3p, hsa-miR-4692, hsa-miR-4693-3p, hsa-miR-4694-3p, hsa-miR-4695-3p, hsa-miR-4696, hsa-miR-4698, hsa-miR-4699-5p, hsa-miR-4700-5p, hsa-miR-4701-3p, hsa-miR-4701-5p, hsa-miR-4704-3p, hsa-miR-4705, hsa-miR-4706,
hsa-miR-4708-5p, hsa-miR-4709-3p, hsa-miR-4711-3p, hsa-miR-4711-5p, hsa-miR-4712-3p, hsa-miR-4713-5p, hsa-miR-4714-3p, hsa-miR-4714-5p, hsa-miR-4716-5p, hsa-miR-4719, hsa-miR-4722-3p, hsa-miR-4722-5p, hsa-miR-4723-5p, hsa-miR-4725-3p, hsa-miR-4727-3p, hsa-miR-4727-5p, hsa-miR-4728-3p, hsa-miR-4728-5p, hsa-miR-4729, hsa-miR-4731-3p, hsa-miR-4731-5p, hsa-miR-4732-3p, hsa-miR-4733-5p, hsa-miR-4735-5p, hsa-miR-4739,
hsa-miR-4742-5p, hsa-miR-4743-3p, hsa-miR-4743-5p, hsa-miR-4746-3p, hsa-miR-4747-3p, hsa-miR-4747-5p, hsa-miR-4749-3p, hsa-miR-4749-5p, hsa-miR-4750-3p, hsa-miR-4751, hsa-miR-4753-3p, hsa-miR-4753-5p, hsa-miR-4755-3p, hsa-miR-4755-5p, hsa-miR-4756-5p, hsa-miR-4757-5p, hsa-miR-4760-3p, hsa-miR-4760-5p, hsa-miR-4763-3p, hsa-miR-4763-5p, hsa-miR-4764-5p, hsa-miR-4765, hsa-miR-4766-3p, hsa-miR-4768-3p, hsa-miR-4768-5p,
hsa-miR-4769-3p, hsa-miR-4770, hsa-miR-4772-3p, hsa-miR-4772-5p, hsa-miR-4773, hsa-miR-4775, hsa-miR-4776-3p, hsa-miR-4777-5p, hsa-miR-4778-3p, hsa-miR-4781-3p, hsa-miR-4782-3p, hsa-miR-4782-5p, hsa-miR-4783-5p, hsa-miR-4786-5p, hsa-miR-4789-3p, hsa-miR-4789-5p, hsa-miR-4790-3p, hsa-miR-4793-3p, hsa-miR-4794, hsa-miR-4795-3p, hsa-miR-4796-3p, hsa-miR-4797-5p, hsa-miR-4798-3p, hsa-miR-4799-5p, hsa-miR-4801,
hsa-miR-4802-3p, hsa-miR-4803, hsa-miR-483-3p, hsa-miR-483-5p, hsa-miR-484, hsa-miR-485-3p, hsa-miR-485-5p, hsa-miR-486-3p, hsa-miR-488-5p, hsa-miR-489-3p, hsa-miR-490-3p, hsa-miR-491-3p, hsa-miR-493-5p, hsa-miR-495-3p, hsa-miR-497-5p, hsa-miR-498-5p, hsa-miR-5001-3p, hsa-miR-5002-3p, hsa-miR-5002-5p, hsa-miR-5003-3p, hsa-miR-5006-3p, hsa-miR-500a-3p, hsa-miR-500a-5p, hsa-miR-5011-5p, hsa-miR-503-5p,
hsa-miR-505-3p, hsa-miR-508-5p, hsa-miR-5088-3p, hsa-miR-5089-5p, hsa-miR-5093, hsa-miR-511-3p, hsa-miR-512-3p, hsa-miR-513a-3p, hsa-miR-513a-5p, hsa-miR-513b-3p, hsa-miR-513b-5p, hsa-miR-513c-3p, hsa-miR-513c-5p, hsa-miR-514a-3p, hsa-miR-514a-5p, hsa-miR-514b-3p, hsa-miR-514b-5p, hsa-miR-516a-3p, hsa-miR-516b-3p, hsa-miR-516b-5p, hsa-miR-517a-3p, hsa-miR-517b-3p, hsa-miR-517c-3p, hsa-miR-5186, hsa-miR-5187-3p,
hsa-miR-5189-3p, hsa-miR-5189-5p, hsa-miR-518d-5p, hsa-miR-518e-5p, hsa-miR-518f-5p, hsa-miR-5196-5p, hsa-miR-5197-5p, hsa-miR-519a-3p, hsa-miR-519a-5p, hsa-miR-519b-3p, hsa-miR-519b-5p, hsa-miR-519c-3p, hsa-miR-519c-5p, hsa-miR-519d-3p, hsa-miR-520a-3p, hsa-miR-520a-5p, hsa-miR-520b-3p, hsa-miR-520c-3p, hsa-miR-520c-5p, hsa-miR-520d-3p, hsa-miR-520d-5p, hsa-miR-520e-3p, hsa-miR-520f-3p, hsa-miR-520g-3p, hsa-miR-520g-5p,
hsa-miR-520h, hsa-miR-522-5p, hsa-miR-523-5p, hsa-miR-524-5p, hsa-miR-525-5p, hsa-miR-526a-5p, hsa-miR-526b-3p, hsa-miR-526b-5p, hsa-miR-532-3p, hsa-miR-532-5p, hsa-miR-539-3p, hsa-miR-541-3p, hsa-miR-541-5p, hsa-miR-542-3p, hsa-miR-544b, hsa-miR-545-3p, hsa-miR-545-5p, hsa-miR-548a-3p, hsa-miR-548a-5p, hsa-miR-548aa, hsa-miR-548ab, hsa-miR-548ad-5p, hsa-miR-548ae-3p, hsa-miR-548ae-5p, hsa-miR-548ah-3p,
hsa-miR-548ah-5p, hsa-miR-548aj-3p, hsa-miR-548aj-5p, hsa-miR-548ak, hsa-miR-548am-3p, hsa-miR-548am-5p, hsa-miR-548an, hsa-miR-548ao-5p, hsa-miR-548ap-3p, hsa-miR-548ap-5p, hsa-miR-548aq-3p, hsa-miR-548aq-5p, hsa-miR-548ar-3p, hsa-miR-548ar-5p, hsa-miR-548as-3p, hsa-miR-548as-5p, hsa-miR-548at-3p, hsa-miR-548at-5p, hsa-miR-548au-5p, hsa-miR-548av-3p, hsa-miR-548av-5p, hsa-miR-548aw, hsa-miR-548ax, hsa-miR-548ay-3p, hsa-miR-548ay-5p,
hsa-miR-548az-3p, hsa-miR-548az-5p, hsa-miR-548b-5p, hsa-miR-548bb-5p, hsa-miR-548c-3p, hsa-miR-548c-5p, hsa-miR-548d-5p, hsa-miR-548e-3p, hsa-miR-548e-5p, hsa-miR-548f-3p, hsa-miR-548f-5p, hsa-miR-548g-3p, hsa-miR-548g-5p, hsa-miR-548h-5p, hsa-miR-548i, hsa-miR-548j-3p, hsa-miR-548j-5p, hsa-miR-548k, hsa-miR-548l, hsa-miR-548n, hsa-miR-548o-3p, hsa-miR-548o-5p, hsa-miR-548p, hsa-miR-548s, hsa-miR-548t-3p,
hsa-miR-548t-5p, hsa-miR-548v, hsa-miR-548w, hsa-miR-548x-3p, hsa-miR-548x-5p, hsa-miR-548y, hsa-miR-550a-3-5p, hsa-miR-550a-3p, hsa-miR-550a-5p, hsa-miR-550b-2-5p, hsa-miR-551b-5p, hsa-miR-552-5p, hsa-miR-556-3p, hsa-miR-5571-3p, hsa-miR-5571-5p, hsa-miR-5572, hsa-miR-558, hsa-miR-5580-3p, hsa-miR-5580-5p, hsa-miR-5581-3p, hsa-miR-5581-5p, hsa-miR-5582-3p, hsa-miR-5584-5p, hsa-miR-5585-5p, hsa-miR-5589-3p,
hsa-miR-5589-5p, hsa-miR-559, hsa-miR-5590-3p, hsa-miR-5591-3p, hsa-miR-561-3p, hsa-miR-567, hsa-miR-5680, hsa-miR-5682, hsa-miR-5683, hsa-miR-5687, hsa-miR-5688, hsa-miR-5692a, hsa-miR-5692b, hsa-miR-5692c, hsa-miR-5694, hsa-miR-5698, hsa-miR-5699-3p, hsa-miR-570-3p, hsa-miR-5700, hsa-miR-5703, hsa-miR-5706, hsa-miR-5708, hsa-miR-573, hsa-miR-574-3p, hsa-miR-574-5p,
hsa-miR-575, hsa-miR-576-5p, hsa-miR-580-3p, hsa-miR-580-5p, hsa-miR-582-5p, hsa-miR-583, hsa-miR-584-3p, hsa-miR-584-5p, hsa-miR-586, hsa-miR-587, hsa-miR-588, hsa-miR-589-5p, hsa-miR-590-3p, hsa-miR-593-3p, hsa-miR-596, hsa-miR-597-3p, hsa-miR-599, hsa-miR-603, hsa-miR-605-3p, hsa-miR-605-5p, hsa-miR-606, hsa-miR-607, hsa-miR-6072, hsa-miR-6073, hsa-miR-6077,
hsa-miR-6078, hsa-miR-6079, hsa-miR-608, hsa-miR-6080, hsa-miR-6083, hsa-miR-6085, hsa-miR-6086, hsa-miR-6088, hsa-miR-612, hsa-miR-6124, hsa-miR-6127, hsa-miR-6128, hsa-miR-6129, hsa-miR-613, hsa-miR-6130, hsa-miR-6131, hsa-miR-6132, hsa-miR-6133, hsa-miR-6134, hsa-miR-615-3p, hsa-miR-616-3p, hsa-miR-616-5p, hsa-miR-619-5p, hsa-miR-624-3p, hsa-miR-625-3p,
hsa-miR-625-5p, hsa-miR-627-5p, hsa-miR-629-3p, hsa-miR-630, hsa-miR-635, hsa-miR-637, hsa-miR-638, hsa-miR-640, hsa-miR-641, hsa-miR-642a-3p, hsa-miR-642b-3p, hsa-miR-643, hsa-miR-646, hsa-miR-6499-3p, hsa-miR-650, hsa-miR-6500-3p, hsa-miR-6500-5p, hsa-miR-6501-3p, hsa-miR-6503-3p, hsa-miR-6505-5p, hsa-miR-6506-5p, hsa-miR-6507-3p, hsa-miR-6507-5p, hsa-miR-6509-3p, hsa-miR-6511a-5p,
hsa-miR-6512-3p, hsa-miR-6512-5p, hsa-miR-6513-3p, hsa-miR-6513-5p, hsa-miR-6514-3p, hsa-miR-6516-3p, hsa-miR-6516-5p, hsa-miR-652-3p, hsa-miR-654-5p, hsa-miR-655-3p, hsa-miR-657, hsa-miR-658, hsa-miR-659-5p, hsa-miR-661, hsa-miR-663a, hsa-miR-664a-5p, hsa-miR-664b-5p, hsa-miR-665, hsa-miR-670-3p, hsa-miR-670-5p, hsa-miR-671-5p, hsa-miR-6715b-5p, hsa-miR-6718-5p, hsa-miR-6720-5p, hsa-miR-6721-5p,
hsa-miR-6722-3p, hsa-miR-6727-3p, hsa-miR-6731-3p, hsa-miR-6732-3p, hsa-miR-6733-3p, hsa-miR-6736-3p, hsa-miR-6736-5p, hsa-miR-6738-3p, hsa-miR-6739-3p, hsa-miR-6740-3p, hsa-miR-6741-3p, hsa-miR-6741-5p, hsa-miR-6742-3p, hsa-miR-6744-3p, hsa-miR-6746-5p, hsa-miR-6747-3p, hsa-miR-675-5p, hsa-miR-6750-5p, hsa-miR-6751-3p, hsa-miR-6754-3p, hsa-miR-6754-5p, hsa-miR-6756-3p, hsa-miR-6756-5p, hsa-miR-6757-3p, hsa-miR-676-5p,
hsa-miR-6760-5p, hsa-miR-6762-5p, hsa-miR-6765-3p, hsa-miR-6766-5p, hsa-miR-6768-3p, hsa-miR-6768-5p, hsa-miR-6769a-3p, hsa-miR-6770-5p, hsa-miR-6771-3p, hsa-miR-6771-5p, hsa-miR-6774-5p, hsa-miR-6776-5p, hsa-miR-6778-3p, hsa-miR-6779-5p, hsa-miR-6780a-5p, hsa-miR-6780b-5p, hsa-miR-6781-3p, hsa-miR-6782-5p, hsa-miR-6783-3p, hsa-miR-6783-5p, hsa-miR-6785-5p, hsa-miR-6787-3p, hsa-miR-6788-5p, hsa-miR-6790-3p, hsa-miR-6791-3p,
hsa-miR-6792-5p, hsa-miR-6795-3p, hsa-miR-6795-5p, hsa-miR-6799-5p, hsa-miR-6804-5p, hsa-miR-6806-3p, hsa-miR-6807-5p, hsa-miR-6808-5p, hsa-miR-6809-3p, hsa-miR-6811-3p, hsa-miR-6813-5p, hsa-miR-6814-5p, hsa-miR-6815-3p, hsa-miR-6817-3p, hsa-miR-6817-5p, hsa-miR-6818-3p, hsa-miR-6818-5p, hsa-miR-6820-3p, hsa-miR-6821-3p, hsa-miR-6822-5p, hsa-miR-6825-5p, hsa-miR-6826-3p, hsa-miR-6828-5p, hsa-miR-6829-3p, hsa-miR-6831-5p,
hsa-miR-6832-3p, hsa-miR-6832-5p, hsa-miR-6833-3p, hsa-miR-6835-3p, hsa-miR-6836-3p, hsa-miR-6836-5p, hsa-miR-6837-3p, hsa-miR-6838-3p, hsa-miR-6838-5p, hsa-miR-6839-5p, hsa-miR-6840-3p, hsa-miR-6843-3p, hsa-miR-6845-3p, hsa-miR-6845-5p, hsa-miR-6846-3p, hsa-miR-6847-3p, hsa-miR-6848-3p, hsa-miR-6849-3p, hsa-miR-6849-5p, hsa-miR-6851-5p, hsa-miR-6852-5p, hsa-miR-6855-5p, hsa-miR-6856-3p, hsa-miR-6858-3p, hsa-miR-6859-3p,
hsa-miR-6859-5p, hsa-miR-6860, hsa-miR-6864-3p, hsa-miR-6866-5p, hsa-miR-6867-5p, hsa-miR-6868-3p, hsa-miR-6869-5p, hsa-miR-6870-5p, hsa-miR-6871-3p, hsa-miR-6872-3p, hsa-miR-6873-3p, hsa-miR-6873-5p, hsa-miR-6874-5p, hsa-miR-6875-3p, hsa-miR-6876-5p, hsa-miR-6878-3p, hsa-miR-6878-5p, hsa-miR-6880-5p, hsa-miR-6882-5p, hsa-miR-6883-3p, hsa-miR-6883-5p, hsa-miR-6885-3p, hsa-miR-6885-5p, hsa-miR-6887-3p, hsa-miR-6887-5p,
hsa-miR-6889-3p, hsa-miR-6890-3p, hsa-miR-6890-5p, hsa-miR-6891-3p, hsa-miR-6892-5p, hsa-miR-6893-3p, hsa-miR-6893-5p, hsa-miR-6894-3p, hsa-miR-6895-3p, hsa-miR-7-1-3p, hsa-miR-7-2-3p, hsa-miR-7-5p, hsa-miR-708-5p, hsa-miR-7106-5p, hsa-miR-7109-5p, hsa-miR-7110-3p, hsa-miR-7111-5p, hsa-miR-7112-3p, hsa-miR-7151-3p, hsa-miR-7153-5p, hsa-miR-7154-3p, hsa-miR-7156-5p, hsa-miR-7157-5p, hsa-miR-7160-5p, hsa-miR-7161-3p,
hsa-miR-7162-3p, hsa-miR-7162-5p, hsa-miR-744-5p, hsa-miR-7515, hsa-miR-758-5p, hsa-miR-765, hsa-miR-766-3p, hsa-miR-766-5p, hsa-miR-767-5p, hsa-miR-769-5p, hsa-miR-770-5p, hsa-miR-7703, hsa-miR-7705, hsa-miR-7843-3p, hsa-miR-7846-3p, hsa-miR-7847-3p, hsa-miR-7850-5p, hsa-miR-7851-3p, hsa-miR-7853-5p, hsa-miR-7854-3p, hsa-miR-7856-5p, hsa-miR-7974, hsa-miR-7975, hsa-miR-7977, hsa-miR-8054,
hsa-miR-8060, hsa-miR-8061, hsa-miR-8062, hsa-miR-8063, hsa-miR-8066, hsa-miR-8068, hsa-miR-8069, hsa-miR-8073, hsa-miR-8077, hsa-miR-8080, hsa-miR-8082, hsa-miR-8083, hsa-miR-8086, hsa-miR-8089, hsa-miR-8485, hsa-miR-873-3p, hsa-miR-873-5p, hsa-miR-875-3p, hsa-miR-875-5p, hsa-miR-876-5p, hsa-miR-877-3p, hsa-miR-877-5p, hsa-miR-885-3p, hsa-miR-885-5p, hsa-miR-887-5p,
hsa-miR-888-5p, hsa-miR-891a-5p, hsa-miR-891b, hsa-miR-892a, hsa-miR-9-3p, hsa-miR-9-5p, hsa-miR-921, hsa-miR-922, hsa-miR-924, hsa-miR-92a-2-5p, hsa-miR-92a-3p, hsa-miR-92b-3p, hsa-miR-93-3p, hsa-miR-93-5p, hsa-miR-933, hsa-miR-935, hsa-miR-939-3p, hsa-miR-940, hsa-miR-941, hsa-miR-942-5p, hsa-miR-943, hsa-miR-95-5p, hsa-miR-9500, hsa-miR-96-5p, hsa-miR-98-5p
